embryonic hindlimb morphogenesis (GO:0035116)
Rattus norvegicus, miEAA, GO Annotations indirect mature

microRNAs (4):
rno-miR-200a-3p, rno-miR-203a-3p, rno-miR-34a-3p, rno-miR-34a-5p
